C4orf32
Homo sapiens, Enrichr library BioPlex 2017

Set type: proteins that physically interact with the named protein or belong to its complex
Resource: http://bioplex.hms.harvard.edu/

Genes (20):
ATP1B3, C3AR1, CD27, CLEC10A, FPR2, FZD10, IPPK, LINGO1, LPAR1, PLP1, REEP5, RPN2, RTN1, RTN4, SGCD, SGCZ, TSPAN2, VIPR2, ZACN, ZDHHC11
